CAAX-box protein maturation
Caenorhabditis elegans, Gene Ontology annotations

A series of specific posttranslational modifications to the CAAX box region of CAAX box proteins. CAAX box proteins are eukaryotic proteins that contain a CAAX motif where the C is a cysteine, the two A residues are aliphatic amino acids and the X can be one of several amino acids. The CAAX-box proteins undergo three sequential, enzymatic, post-translational modifications essential to their targeting: First, the proteins are prenylated by one of two prenyltransferases called farnesyltransferase and geranylgeranyltransferase-I. Prenylation results in the covalent attachment of either farnesyl or geranylgeranyl isoprenoid groups to the cysteine in the CAAX box motif. Prenylation is followed by proteolytic removal of the last three amino acids of the protein (AAX). Finally, the newly exposed carboxylate group of the isoprenylcysteine is methylated by an ER-associated prenyl-dependent carboxylmethyltransferase.

Identifier: GO:0080120
Parent terms: is a protein maturation
Child terms with annotated genes: CAAX-box protein processing (2)
Aspect: biological process
Evidence codes: IEA electronic annotation

Genes annotated directly (2):
- fce-2 (CAAX prenyl protease 2): involved in, IEA
- fce-1 (CAAX prenyl protease 1 homolog): involved in, IEA
